# regulation of calcium ion import

Organism: Homo sapiens
Source: Gene Ontology annotations
Aspect: biological process
Evidence codes: IDA direct assay; IEA electronic annotation; IMP mutant phenotype

Any process that modulates the rate, frequency, or extent of the directed movement of calcium ions into a cell or organelle.

Genes annotated directly (8):
- PLPP4 (phospholipid phosphatase 4): involved in, IMP PMID:28851360
- FCRL3 (Fc receptor like 3): involved in, IDA PMID:19843936
- EGF (epidermal growth factor): involved in, IDA PMID:19996314
- PKD2 (polycystin 2, transient receptor potential cation channel): involved in, IDA PMID:11854751
- WNK3 (WNK lysine deficient protein kinase 3): involved in, IMP PMID:18768590
- CTNNB1 (catenin beta 1): involved in, IDA PMID:19996314
- HOMER1 (homer scaffold protein 1): involved in, IEA
- CAV3 (caveolin 3): involved in, IDA PMID:21084288

Further genes annotated to more specific terms (36):
AKAP5, CASR, CCL2, CCL3, CXCL12, EPPIN, FYN, GCG, GRM6, HES1, ISL1, KCNN4, LGALS3, MIR200C, MIR208A, MIR208B, MIR34A, MS4A1, P2RX1, P2RX5, PDGFB, PDGFRB, PLN, PPP3CA, PPP3CB,
PPP3CC, PPP3R1, PPP3R2, PRNP, SEMG1, SLC30A1, SLN, STC1, TRPV2, TRPV3, UCN

Identifier: GO:0090279
Parent terms: is a regulation of calcium ion transport
Regulates: regulates calcium ion import
Child terms with annotated genes: positive regulation of calcium ion import (23); negative regulation of calcium ion import (15); regulation of calcium ion import across plasma membrane (16)
